Organism: Homo sapiens
Source: Gene Ontology annotations
Aspect: molecular function
Evidence codes: IDA direct assay; IEA electronic annotation

Genes annotated directly (1):
- CMTR2: enables, IDA PMID:21310715; IEA

GO term: methyltransferase cap2 activity
Catalysis of the reaction: a 5'-end (N(7)-methyl 5'-triphosphoguanosine)-(2'-O-methyl-ribonucleoside)-(ribonucleotide) in mRNA or snRNA + S-adenosyl-L-methionine = a 5'-end (N(7)-methyl 5'-triphosphoguanosine)-(2'-O-methyl-ribonucleoside)-(2'-O-methyl-ribonucleotide) in mRNA or snRNA + S-adenosyl-L-homocysteine + H+. This activity catalyzes the methylation of the ribose on the second transcribed nucleotide of mRNAs and snRNAs.
Identifier: GO:0120550
Synonyms: cap2-MTase activity
Parent terms: is a O-methyltransferase activity; is a RNA methyltransferase activity
